positive regulation of sensory perception of pain
Danio rerio, Gene Ontology annotations

Any process that activates or increases the frequency, rate or extent of sensory perception of pain.

Identifier: GO:1904058
Synonyms: positive regulation of nociception; up regulation of nociception; up regulation of sensory perception of pain; up-regulation of nociception; up-regulation of sensory perception of pain; upregulation of nociception
Parent terms: is a positive regulation of nervous system process; is a regulation of sensory perception of pain
Regulates: positively regulates sensory perception of pain
Aspect: biological process
Evidence codes: IBA biological aspect of ancestor; IEA electronic annotation

Genes annotated directly (1):
- atpsckmt (fATP synthase c subunit lysine N-methyltransferase): involved in, IBA; IEA
